# EP400

Organism: Homo sapiens
Source: miEAA, miRTarBase mature

microRNAs (7):
- hsa-let-7i-5p
- hsa-miR-122-5p
- hsa-miR-26a-5p
- hsa-miR-26b-5p
- hsa-miR-320a-3p
- hsa-miR-340-3p
- hsa-miR-615-3p
